cleft palate
Drosophila melanogaster, Alliance of Genome Resources disease annotations

An orofacial cleft characterized by a fissure of the soft and/or hard palate, due to faulty fusion of the two plates of the skull that form the hard palate.

Identifier: DOID:674
Synonyms: cleft palates; CP; CPI; palatoschisis; uranostaphyloschisis
Parent terms: is a orofacial cleft; is a Jaw Abnormalities; is a Mouth Abnormalities
Child terms with annotated genes: popliteal pterygium syndrome (1); Van der Woude syndrome (1); Rapp-Hodgkin syndrome (1); congenital myopathy 13 (1); X-linked cleft palate with or without ankyloglossia (1); EEC syndrome (1); periventricular nodular heterotopia 7 (1); blepharocheilodontic syndrome (1); Opitz GBBB syndrome (1); frontonasal dysplasia 3 (2); ankyloblepharon-ectodermal defects-cleft lip/palate syndrome (1); isolated cleft palate (1); uveal coloboma-cleft lip and palate-intellectual disability (1); distal arthrogryposis type 3 (2); cleft palate, cardiac defects, and intellectual disability (1); multiple benign circumferential skin creases on limbs (4); Larsen syndrome (1)
Evidence codes: IEA electronic annotation

Associated genes (20):
- ltl (larval translucida): implicated via orthology, IEA based on LRRC32 (Hsa)
- pb (proboscipedia): implicated via orthology, IEA based on HOXA2 (Hsa)
- hth (homothorax): implicated via orthology, IEA based on MEIS2 (Hsa)
- pug (pugilist): implicated via orthology, IEA based on MTHFD1 (Hsa)
- Su(var)3-3 (Suppressor of variegation 3-3): implicated via orthology, IEA based on KDM1A (Hsa)
- Art1 (Arginine methyltransferase 1): implicated via orthology, IEA based on Prmt1 (Mmu)
- Dr (Drop): implicated via orthology, IEA based on MSX1 (Hsa)
- Fili (Fish-lips): implicated via orthology, IEA based on LRRC32 (Hsa)
- ocm (over compensating males): implicated via orthology, IEA based on TBX22 (Hsa)
- Cdc42 (Cell division cycle 42): implicated via orthology, IEA based on Cdc42 (Mmu)
- Fas3 (Fasciclin 3): implicated via orthology, IEA based on NECTIN1 (Hsa)
- sax (saxophone): implicated via orthology, IEA based on ACVR1 (Hsa)
- spdi (split discs): implicated via orthology, IEA based on Specc1l (Mmu)
- Ror (Ror): implicated via orthology, IEA based on ROR2 (Hsa)
- cpb (capping protein beta): implicated via orthology, IEA based on capzb (Dre)
- lectin-22C (lectin-22C): implicated via orthology, IEA based on colec11 (Dre)
- cher (cheerio): implicated via orthology, IEA based on FLNB (Hsa)
- Ufd1 (Ubiquitin fusion-degradation 1-like): implicated via orthology, IEA based on UFD1 (Sce)
- so (sine oculis): implicated via orthology, IEA based on Six2 (Mmu)
- Sdc (Syndecan): implicated via orthology, IEA based on SDC2 (Hsa)

Further genes annotated to more specific terms (17):
- betaTub56D (beta-Tubulin at 56D)
- CG18190 (uncharacterized protein)
- CG32371 (uncharacterized protein)
- dve (defective proventriculus)
- Eb1 (Eb1)
- grh (grainy head)
- hbn (homeobrain)
- IKKbeta (I-kappaB kinase beta)
- Nedd4 (Nedd4)
- p120ctn (p120 catenin)
- p53 (p53)
- Piezo (piezo)
- Pph13 (PvuII-PstI homology 13)
- Pzl (Piezo-like)
- Stacl (Stac-like)
- Trim9 (Tripartite motif containing 9)
- yki (yorkie)
